Organism: Macaca mulatta
Source: Gene Ontology annotations
Aspect: biological process
Evidence codes: IBA biological aspect of ancestor; IEA electronic annotation

Genes annotated directly (1):
- LRRK2 (leucine rich repeat kinase 2): involved in, IEA; IBA

Further genes annotated to more specific terms (5):
- PRMT5 (protein arginine methyltransferase 5)
- PRKCA (protein kinase C alpha)
- PALM (paralemmin)
- PRKCB (protein kinase C beta)
- CAV2 (caveolin 2)

GO term: regulation of dopamine receptor signaling pathway
Any process that modulates the frequency, rate or extent of a dopamine receptor signaling pathway activity. A dopamine receptor signaling pathway is the series of molecular signals generated as a consequence of a dopamine receptor binding to one of its physiological ligands.
Identifier: GO:0060159
Synonyms: regulation of dopamine receptor signalling pathway
Parent terms: is a regulation of G protein-coupled receptor signaling pathway
Regulates: regulates G protein-coupled dopamine receptor signaling pathway
Child terms with annotated genes: negative regulation of dopamine receptor signaling pathway (3); positive regulation of dopamine receptor signaling pathway (3); regulation of adenylate cyclase-inhibiting dopamine receptor signaling pathway (1)
